# Lung_Landi10_12genes

Organism: Homo sapiens
Source: GeneSigDB
Tissue: Lung
Study organism: Human
Platform: miRNA Array
Source paper: PMID 20068076, SuppTable9a1

SuppTable 9a: MicroRNAs associated with mortality risk for adenocarcinoma (All stages global p=0.27; early stages global p=0.20 for unadjusted analyses)

Genes (12):
MIR194-1, MIR373, MIR107, MIR34B, MIR19A, MIR20B, MIR18A, MIR106A, MIR379, MIR623, MIR92A1, MIR92B
